arjunolic acid
Homo sapiens, Harmonizome dataset CTD Gene-Chemical Interactions

A pentacyclic triterpenoid that is olean-12-en-28-oic acid substituted by hydroxy groups at positions 2, 3 and 23 (the 2alpha,3beta stereoisomer). Isolated from Symplocos lancifolia and Juglans sinensis, it exhibits antioxidant and antimicrobial activities. (Chemical Entities of Biological Interest Ontology, CHEBI_68381)

Link: http://ctdbase.org/detail.go?type=chem&acc=C061640
Set type: chemical
Association: gene-chemical associations by manual literature curation
Measurement: association by literature curation

Genes (27):
- CAT (catalase)
- BAD (BCL2 associated agonist of cell death)
- PARP1 (poly(ADP-ribose) polymerase 1)
- CASP9 (caspase 9)
- SOD2 (superoxide dismutase 2)
- PRKCD (protein kinase C delta)
- IKBKB (inhibitor of nuclear factor kappa B kinase subunit beta)
- MAPK3 (mitogen-activated protein kinase 3)
- G6PD (glucose-6-phosphate dehydrogenase)
- TNF (tumor necrosis factor)
- NOS2 (nitric oxide synthase 2)
- MAPK1 (mitogen-activated protein kinase 1)
- IFNG (interferon gamma)
- BCL2 (BCL2 apoptosis regulator)
- FAS (Fas cell surface death receptor)
- PRKCE (protein kinase C epsilon)
- CASP3 (caspase 3)
- NFKBIA (NFKB inhibitor alpha)
- SOD1 (superoxide dismutase 1)
- CYCS (cytochrome c, somatic)
- CASP8 (caspase 8)
- CHUK (component of inhibitor of nuclear factor kappa B kinase complex)
- IL2 (interleukin 2)
- BCL2L1 (BCL2 like 1)
- RELA (RELA proto-oncogene, NF-kB subunit)
- BID (BH3 interacting domain death agonist)
- GSR (glutathione-disulfide reductase)
